CRMP1 (Homo sapiens): relations recorded in MSigDB transcription factor motif sets

CRMP1 has its expression controlled by ETS2; FOXO4; GATA2; ITGAL; LEF1; MAX; MAZ; MYC; NRF1; SOX9; SP1; SPZ1; TCF3; TFCP2; ZEB1.